Organism: Mus musculus
Source: Mouse Genome Informatics, Mammalian Phenotype annotations of single-gene genotypes

Genes whose perturbation gives this phenotype (96):
- Anapc7 (anaphase promoting complex subunit 7): Anapc7<tm1.1Azbi>/Anapc7<tm1.1Azbi> PMID:34942119
- Ankfn1 (ankyrin-repeat and fibronectin type III domain containing 1): Ankfn1<nmf9>/Ankfn1<nmf9> PMID:26131556
- Ap1g1 (adaptor protein complex AP-1, gamma 1 subunit): Ap1g1<fgt>/Ap1g1<fgt> PMID:27090238
- App (amyloid beta precursor protein): App<tm1Cwe>/App<tm1Cwe> PMID:17634375
- Arsa (arylsulfatase A): Arsa<tm1Gie>/Arsa<tm1Gie> PMID:8962139; Arsa<tm1Gie>/Arsa<tm1Gie> PMID:11430883
- Atg4b (autophagy related 4B, cysteine peptidase): Atg4b<Gt(A029E06)Wrst>/Atg4b<Gt(A029E06)Wrst> PMID:20577052
- Atp2b2 (ATPase, Ca++ transporting, plasma membrane 2): Atp2b2<dfw-2J>/Atp2b2<dfw-2J> PMID:16235133; Atp2b2<dfw-2J>/Atp2b2<dfw-2J> PMID:23792079
- Bloc1s5 (biogenesis of lysosomal organelles complex-1, subunit 5, muted): Bloc1s5<mu>/Bloc1s5<mu> PMID:15109702
- Bloc1s6 (biogenesis of lysosomal organelles complex-1, subunit 6, pallidin): Bloc1s6<pa>/Bloc1s6<pa> PMID:15109702
- Cachd1 (cache domain containing 1): Cachd1<tow>/Cachd1<tow> PMID:34388681
- Cacna1a (calcium channel, voltage-dependent, P/Q type, alpha 1A subunit): Cacna1a<tg>/Cacna1a<tg> PMID:13950100
- Cacng2 (calcium channel, voltage-dependent, gamma subunit 2): Cacng2<stg>/Cacng2<stg> PMID:15283975; Cacng2<stg>/Cacng2<stg> PMID:2289471
- Cdh23 (cadherin related 23 (otocadherin)): Cdh23<v-2J>/Cdh23<v-2J> PMID:16235133; Cdh23<v>/Cdh23<v> PMID:13336002
- Chd7 (chromodomain helicase DNA binding protein 7): Chd7<Flo>/Chd7<+> PMID:15353999; Chd7<Ome>/Chd7<+> PMID:22539951
- cir (circling): cir/cir PMID:11924819
- Clic5 (chloride intracellular channel 5): Clic5<jbg>/Clic5<jbg> PMID:17021174; Clic5<jbg-2J>/Clic5<jbg-2J>
- Cntnap1 (contactin associated protein-like 1): Cntnap1<shm>/Cntnap1<shm> PMID:6036114
- cod (cerebellar outflow degeneration): cod/cod
- cosa: cosa/cosa PMID:11769544
- Cyba (cytochrome b-245, alpha polypeptide): Cyba<nmf333>/Cyba<nmf333> PMID:18292807
- Dbnl (drebrin-like): Dbnl<tm1Jwnd>/Dbnl<+> PMID:16601697
- Dmrt3 (doublesex and mab-3 related transcription factor 3): Dmrt3<tm1Hgc>/Dmrt3<tm1Hgc> PMID:22932389
- Dock3 (dedicator of cyto-kinesis 3): Dock3<tm1Dasc>/Dock3<tm1Dasc> PMID:19129390
- Dscam (DS cell adhesion molecule): Dscam<2J>/Dscam<2J> PMID:20715164
- Ept: Ept/Ept<+>
- Espn (espin): Espn<je>/Espn<je> PMID:16235133
- Foxi1 (forkhead box I1): Foxi1<tm1Sven>/Foxi1<tm1Sven> PMID:9843211
- Gabrb3 (GABRB3, gamma-aminobutyric acid type A receptor subunit beta 3): Gabrb3<tm1Geh>/Gabrb3<tm1Geh> PMID:9108119
- Git1 (GIT ArfGAP 1): Git1<Gt(FHCRC-GT-S10-12C1)Sor>/Git1<Gt(FHCRC-GT-S10-12C1)Sor> PMID:21499268
- Glrb (glycine receptor, beta subunit): Glrb<spa>/Glrb<spa>
- Grm8 (glutamate receptor, metabotropic 8): Grm8<tm1Duv>/Grm8<tm1Duv> PMID:16045496
- Grxcr1 (glutaredoxin, cysteine rich 1): Grxcr1<pi>/Grxcr1<pi>; Grxcr1<pi-2J>/Grxcr1<pi-2J>; Grxcr1<pi-4J>/Grxcr1<pi-4J>; 1 more
- Hcn2 (hyperpolarization-activated, cyclic nucleotide-gated K+ 2): Hcn2<ap>/Hcn2<ap> PMID:19150498; Hcn2<ap>/Hcn2<ap> PMID:21593326
- Hgs (HGF-regulated tyrosine kinase substrate): Hgs<tn>/Hgs<tn> PMID:6024256
- hml: hml/hml PMID:21179397
- Ift56 (intraflagellar transport 56): Ift56<hop>/Ift56<hop> PMID:5088020
- Kcna1 (potassium voltage-gated channel, shaker-related subfamily, member 1): Kcna1<tm1Tem>/Kcna1<tm1Tem> PMID:9736643
- Kcne1 (potassium voltage-gated channel, Isk-related subfamily, member 1): Kcne1<tm1Sfh>/Kcne1<tm1Sfh> PMID:15243133; Kcne1<pkr>/Kcne1<pkr> PMID:11003695
- Kcnma1 (potassium large conductance calcium-activated channel, subfamily M, alpha member 1): Kcnma1<tm1Ruth>/Kcnma1<tm1Ruth> PMID:15194823
- Kcnq1 (potassium voltage-gated channel, subfamily Q, member 1): Kcnq1<tm2Kpfe>/Kcnq1<tm2Kpfe> PMID:15498462
- Lama4 (laminin, alpha 4): Lama4<tm1Ktry>/Lama4<tm1Ktry> PMID:15814800
- Lamb1 (laminin B1): Lamb1<Lt>/Lamb1<+> PMID:26705335
- Lhfpl5 (lipoma HMGIC fusion partner-like 5): Lhfpl5<hscy>/Lhfpl5<hscy> PMID:15905332
- Lsamp (limbic system-associated membrane protein): Lsamp<tm1Jinn>/Lsamp<tm1Jinn> PMID:20888367
- Lyst (lysosomal trafficking regulator): Lyst<bg-J>/Lyst<bg-J>; Lyst<bg-2J>/Lyst<bg-2J>
- Marveld1 (MARVEL (membrane-associating) domain containing 1): Marveld1<tm1.2Liy>/Marveld1<tm1.2Liy> PMID:30250269
- Mcoln3 (mucolipin 3): Mcoln3<Va>/Mcoln3<+>; Mcoln3<Va>/Mcoln3<Va-J> PMID:4557539
- mix: mix/mix<+> PMID:11718241
- Mpz (myelin protein zero): Mpz<tm1Msch>/Mpz<tm1Msch> PMID:1384988
- Myo15a (myosin XVA): Myo15a<sh2-3J>/Myo15a<sh2-3J>
- Myo6 (myosin VI): Myo6<sv-2J>/Myo6<sv-2J>; Myo6<sv>/Myo6<sv> PMID:16235133; Myo6<twt>/Myo6<twt> PMID:17329413; 1 more
- Myo7a (myosin VIIA): Myo7a<sh1>/Myo7a<sh1> PMID:13336002; Myo7a<sh1-6J>/Myo7a<sh1-6J>; Myo7a<sh1>/Myo7a<sh1> PMID:16235133; 1 more
- Ndufs4 (NADH:ubiquinone oxidoreductase core subunit S4): Ndufs4<tm1.1Rpa>/Ndufs4<tm1.1Rpa> PMID:20534480
- Nox3 (NADPH oxidase 3): Nox3<het>/Nox3<het>; Nox3<het>/Nox3<het> PMID:12434016; Nox3<het-3J>/Nox3<het-3J> PMID:15014044; 4 more
- Nptn (neuroplastin): Nptn<pitch>/Nptn<pitch> PMID:26740663
- Nrep (neuronal regeneration related protein): Nrep<tm1Wcw>/Nrep<tm1Wcw> PMID:18616608
- Otog (otogelin): Otog<tm1Prs>/Otog<tm1Prs> PMID:10655058; Otog<twt-2J>/Otog<twt-2J>; Otog<twt-3J>/Otog<twt-3J>; 3 more
- Otop1 (otopetrin 1): Otop1<tlt>/Otop1<tlt>; Otop1<mlh>/Otop1<mlh> PMID:12651873; Otop1<tlt>/Otop1<tlt> PMID:15109702; 3 more
- Pah (phenylalanine hydroxylase): Pah<enu2>/Pah<enu2> PMID:8375656; Pah<enu3>/Pah<enu3> PMID:8375656
- Pcdh15 (protocadherin 15): Pcdh15<av-5J>/Pcdh15<av-5J> PMID:15811708; Pcdh15<av-Jfb>/Pcdh15<av-Jfb>; Pcdh15<av-3J>/Pcdh15<av-3J> PMID:11124469; 3 more
- pgo: pgo/pgo PMID:17329413
- Pjvk (pejvakin): Pjvk<sti>/Pjvk<sti> PMID:17329413
- Pou3f4 (POU domain, class 3, transcription factor 4): Pou3f4<sdl>/Pou3f4<sdl> PMID:23606368
- Pou4f3 (POU domain, class 4, transcription factor 3): Pou4f3<tm1Xia>/Pou4f3<tm1Xia> PMID:9256502
- Ptprd (protein tyrosine phosphatase receptor type D): Ptprd<tm1Yiw>/Ptprd<tm1Yiw> PMID:10856223
- pvt: pvt/pvt
- pwhl: pwhl/pwhl
- rba: rba/rba PMID:17329413
- Rky: Rky/?
- Rps9 (ribosomal protein S9): Rps9<tm1.1Geno>/Rps9<tm1.1Geno> PMID:35235349
- S1pr2 (sphingosine-1-phosphate receptor 2): S1pr2<tm1Ajml>/S1pr2<tm1Ajml> PMID:16945494
- Sez6 (seizure related gene 6): Sez6<tm1.1Sest>/Sez6<tm1.1Sest> PMID:18031681
- Slc25a13 (solute carrier family 25 (mitochondrial carrier, adenine nucleotide translocator), member 13): Slc25a13<hspn>/Slc25a13<hspn> PMID:29301908
- Slc25a32 (solute carrier family 25, member 32): Slc25a32<em2Liliu>/Slc25a32<em2Liliu> PMID:35727412
- Slc26a4 (solute carrier family 26, member 4): Slc26a4<tm1.1Dontu>/Slc26a4<tm1.1Dontu> PMID:21811566
- Slc30a4 (solute carrier family 30 (zinc transporter), member 4): Slc30a4<lm>/Slc30a4<lm> PMID:15109702
- Slc6a8 (solute carrier family 6 (neurotransmitter transporter, creatine), member 8): Slc6a8<tm1.2Clar>/Y PMID:21249153; Slc6a8<tm1.2Lbar>/Y PMID:25485098
- Sox2 (SRY (sex determining region Y)-box 2): Sox2<ysb>/Sox2<ysb> PMID:12036291
- Sox9 (SRY (sex determining region Y)-box 9): Sox9<tm1.2Ksec>/Sox9<+> PMID:36343245
- Spred1 (sprouty protein with EVH-1 domain 1, related sequence): Spred1<tm1Hiin>/Spred1<tm1Hiin> PMID:19118178
- Tbx10 (T-box 10): Tbx10<Dc>/Tbx10<+> PMID:5297683
- thd (tilted head): thd<ub>/thd<ub> PMID:5559839; thd/thd PMID:5559839
- Tim (translocation induced circling mutation): Tim<T(4;17)3Lws>/Tim<+> PMID:2320026
- Tmie (transmembrane inner ear): Tmie<sr>/Tmie<sr> PMID:16235133; Tmie<sr>/Tmie<sr> PMID:14027064
- Tmprss3 (transmembrane protease, serine 3): Tmprss3<m1Ingm>/Tmprss3<m1Ingm> PMID:21454591
- Tnc (tenascin C): Tnc<tm1Sia>/Tnc<tm1Sia> PMID:8660327
- tth: tth<2J>/tth<2J>
- Ush1c (USH1 protein network component harmonin): Ush1c<tm1Xzl>/Ush1c<tm1Xzl> PMID:20211154; Ush1c<dfcr-4J>/Ush1c<dfcr-4J>
- Ush1g (USH1 protein network component sans): Ush1g<js>/Ush1g<js> PMID:16235133
- Varc: Varc/Varc<+>
- Wfs1 (wolframin ER transmembrane glycoprotein): Wfs1<tm1Koks>/Wfs1<tm1Koks> PMID:19041897; Wfs1<tm1.1Bedel>/Wfs1<tm1.1Bedel> PMID:37386014
- Whrn (whirlin): Whrn<wi>/Whrn<wi> PMID:14098314
- Wnt1 (WNT family member 1): Wnt1<sw>/Wnt1<sw>
- Wt (waltzer-type): Wt/Wt<+> PMID:13834122
- Zdhhc17 (zinc finger, DHHC domain containing 17): Zdhhc17<Gt(RRJ233)Byg>/Zdhhc17<Gt(RRJ233)Byg> PMID:21775500
- Zpld1 (zona pellucida like domain containing 1): Zpld1<cwh>/Zpld1<cwh> PMID:31455802

Phenotype: impaired swimming
reduced ability or inability to swim
Identifier: MP:0001522
Parent terms: is a abnormal motor coordination/balance; is a abnormal locomotor coordination
